# KLF15 (KLF transcription factor 15) (part 1 of 3)

Organism: Homo sapiens
Source: TFLink, small- and large-scale evidence

Targets (9401):
A1BG, A3GALT2, AAAS, AACS, AADAT, AAGAB, AAMDC, AAMP, AANAT, AAR2, AARD, AARS1, AARS2, AARSD1, AASDHPPT, AASS, AATF, ABAT, ABCA3, ABCA7, ABCB10, ABCB4, ABCB8, ABCB9, ABCC10,
ABCC3, ABCC4, ABCC5, ABCD1, ABCD2, ABCD3, ABCE1, ABCF1, ABCF2, ABCF3, ABCG1, ABCG2, ABHD1, ABHD11, ABHD12, ABHD14A-ACY1, ABHD14B, ABHD15, ABHD16A, ABHD17A, ABHD17B, ABHD17C, ABHD18, ABHD2, ABHD3,
ABHD4, ABHD8, ABI1, ABI2, ABITRAM, ABL1, ABL2, ABLIM2, ABLIM3, ABR, ABRACL, ABRAXAS1, ABT1, ABTB1, ABTB2, ABTB3, ACAA1, ACAA2, ACACA, ACAD11, ACAD8, ACAD9, ACADM, ACADS, ACADSB,
ACAP1, ACAP2, ACAP3, ACAT1, ACAT2, ACBD3, ACBD4, ACBD5, ACBD6, ACBD7, ACD, ACE, ACER2, ACER3, ACHE, ACIN1, ACKR2, ACLY, ACO1, ACO2, ACOT11, ACOT13, ACOT7, ACOT8, ACOT9,
ACOX1, ACOX3, ACOXL, ACP1, ACP2, ACP6, ACSBG2, ACSF2, ACSF3, ACSL1, ACSL3, ACSL4, ACSM3, ACSS1, ACSS2, ACTB, ACTG1, ACTL6A, ACTL6B, ACTMAP, ACTN1, ACTN2, ACTN4, ACTR10, ACTR1B,
ACTR2, ACTR3, ACTR3C, ACTR5, ACTR6, ACVR1, ACVR1B, ACVR1C, ACVR2A, ACVR2B, ACVRL1, ACY1, ACYP2, ADA, ADAM10, ADAM15, ADAM17, ADAM19, ADAM23, ADAM29, ADAM33, ADAM9, ADAMTS1, ADAMTS10, ADAMTS15,
ADAMTS2, ADAMTS3, ADAMTS7, ADAMTS9, ADAMTSL4, ADAMTSL5, ADAP1, ADAP2, ADAR, ADARB1, ADAT2, ADAT3, ADCK2, ADCK5, ADCY2, ADCY3, ADCYAP1R1, ADD1, ADD2, ADD3, ADGB, ADGRA1, ADGRA2, ADGRA3, ADGRB2,
ADGRE2, ADGRE5, ADGRF3, ADGRG1, ADGRG6, ADGRL1, ADGRV1, ADHFE1, ADI1, ADIPOR1, ADISSP, ADK, ADM, ADM2, ADM5, ADNP, ADNP2, ADORA1, ADORA2A, ADORA2B, ADPGK, ADPRHL1, ADPRM, ADPRS, ADRA1B,
ADRA1D, ADRA2A, ADRA2B, ADRB1, ADRM1, ADSL, ADSS1, AEBP2, AEN, AFAP1, AFAP1L1, AFDN, AFF1, AFF4, AFG1L, AFG2A, AFG3L2, AFMID, AFTPH, AGA, AGAP1, AGAP3, AGFG2, AGGF1, AGL,
AGO1, AGO2, AGO3, AGPAT1, AGPAT2, AGPAT3, AGPAT5, AGR2, AGRN, AGTPBP1, AGXT, AHCTF1, AHCYL1, AHCYL2, AHDC1, AHI1, AHNAK, AHNAK2, AHSA1, AHSA2P, AIDA, AIF1, AIF1L, AIFM2, AIG1,
AIMP2, AIP, AJUBA, AK2, AK3, AK4, AK6, AK7, AK8, AKAP1, AKAP10, AKAP11, AKAP12, AKAP13, AKAP17A, AKAP7, AKAP8, AKAP8L, AKAP9, AKIP1, AKIRIN1, AKIRIN2, AKR1A1, AKR1B1, AKR1D1,
AKR7A2, AKT1, AKT1S1, AKT2, AKT3, AKTIP, ALAD, ALCAM, ALDH18A1, ALDH1A3, ALDH1B1, ALDH1L1, ALDH1L2, ALDH2, ALDH3A2, ALDH3B1, ALDH4A1, ALDH6A1, ALDH7A1, ALDH9A1, ALDOA, ALDOC, ALG10, ALG10B, ALG11,
ALG12, ALG13, ALG14, ALG3, ALG5, ALG9, ALKAL1, ALKBH4, ALKBH5, ALKBH6, ALKBH7, ALKBH8, ALMS1, ALOX5, ALPG, ALS2, ALS2CL, ALX1, ALX4, ALYREF, AMACR, AMBRA1, AMD1, AMDHD1, AMER1,
AMFR, AMIGO2, AMMECR1L, AMN, AMN1, AMOT, AMOTL1, AMOTL2, AMPD2, AMPH, AMZ2, ANAPC10, ANAPC11, ANAPC13, ANAPC15, ANAPC16, ANAPC2, ANAPC4, ANAPC5, ANG, ANGEL1, ANGEL2, ANGPTL2, ANGPTL6, ANK2,
ANKEF1, ANKFY1, ANKH, ANKIB1, ANKMY1, ANKMY2, ANKRA2, ANKRD11, ANKRD12, ANKRD13B, ANKRD13C, ANKRD13C-DT, ANKRD13D, ANKRD16, ANKRD17, ANKRD23, ANKRD24, ANKRD27, ANKRD28, ANKRD31, ANKRD33B, ANKRD34A, ANKRD34B, ANKRD35, ANKRD37,
ANKRD39, ANKRD40, ANKRD44, ANKRD46, ANKRD49, ANKRD50, ANKRD52, ANKRD54, ANKRD6, ANKRD60, ANKRD65, ANKS1A, ANKS1B, ANKS3, ANKS6, ANKZF1, ANLN, ANO10, ANO4, ANO5, ANO6, ANO7, ANO8, ANO9, ANP32A,
ANP32B, ANP32E, ANTKMT, ANXA11, ANXA2, ANXA4, ANXA5, ANXA6, ANXA7, ANXA9, AOPEP, AP1B1, AP1G2, AP1M1, AP1S1, AP1S2, AP1S3, AP2A1, AP2A2, AP2B1, AP2M1, AP2S1, AP3B1, AP3B2, AP3D1,
AP3M1, AP3M2, AP3S2, AP4B1, AP4M1, AP4S1, AP5M1, AP5S1, APAF1, APBB2, APBB3, APC, APC2, APCDD1, APEH, APEX1, APH1A, APH1B, API5, APIP, APLF, APLN, APLNR, APLP1, APLP2,
APOBEC3B, APOBEC3H, APOD, APOE, APOLD1, APOM, APOO, APOOL, APPBP2, APPL1, APRT, APTX, AQP1, AQP3, AQP6, AQP7, AQR, ARAP1, ARAP3, ARB2A, ARC, ARCN1, AREG, AREL1, ARF1,
ARF3, ARF4, ARF5, ARF6, ARFGAP2, ARFGAP3, ARFGEF1, ARFGEF2, ARFGEF3, ARFIP1, ARG2, ARGLU1, ARHGAP1, ARHGAP10, ARHGAP17, ARHGAP18, ARHGAP21, ARHGAP24, ARHGAP26, ARHGAP27, ARHGAP29, ARHGAP32, ARHGAP33, ARHGAP4, ARHGAP40,
ARHGAP45, ARHGAP5, ARHGAP8, ARHGDIA, ARHGEF1, ARHGEF10, ARHGEF11, ARHGEF12, ARHGEF16, ARHGEF17, ARHGEF18, ARHGEF19, ARHGEF2, ARHGEF25, ARHGEF26, ARHGEF28, ARHGEF3, ARHGEF37, ARHGEF39, ARHGEF4, ARHGEF7, ARHGEF9, ARID1A, ARID1B, ARID2,
ARID3A, ARID3B, ARID4A, ARID4B, ARID5A, ARID5B, ARIH1, ARL11, ARL13B, ARL14EP, ARL15, ARL16, ARL2BP, ARL3, ARL4A, ARL4C, ARL5B, ARL6IP1, ARL6IP6, ARL8A, ARL8B, ARMC10, ARMC2, ARMC5, ARMC8,
ARMCX5, ARMH1, ARMH4, ARNT2, ARPC1B, ARPC2, ARPC3, ARPC4, ARPC4-TTLL3, ARPC5, ARPC5L, ARPP19, ARRB1, ARRB2, ARRDC1, ARRDC2, ARRDC3, ARRDC4, ARSA, ARSG, ARSI, ARSK, ART1, ART5, ARTN,
ARV1, ARVCF, ASAH1, ASAP3, ASB2, ASB3, ASB6, ASB7, ASCC1, ASCC2, ASCC3, ASF1A, ASF1B, ASGR1, ASH1L, ASH2L, ASL, ASMTL, ASNS, ASPH, ASPHD1, ASPNAT, ASPSCR1, ASS1, ASXL1,
ASXL2, ATAD1, ATAD2, ATAD2B, ATAD3A, ATAD3B, ATAD5, ATAT1, ATF1, ATF2, ATF3, ATF4, ATF5, ATF6B, ATF7, ATF7-NPFF, ATF7IP, ATF7IP2, ATG10, ATG101, ATG13, ATG16L2, ATG2A, ATG3, ATG4B,
ATG4C, ATG4D, ATG5, ATG7, ATG9A, ATIC, ATL2, ATM, ATN1, ATOH8, ATOSA, ATOSB, ATP10D, ATP11A, ATP11B, ATP11C, ATP13A1, ATP13A3, ATP13A4, ATP1A1, ATP1A3, ATP1B1, ATP1B2, ATP23, ATP2A1,
ATP2A2, ATP2A3, ATP2B1, ATP2B4, ATP2C1, ATP4A, ATP5F1A, ATP5F1B, ATP5F1C, ATP5F1D, ATP5F1E, ATP5IF1, ATP5MC2, ATP5MF, ATP5MF-PTCD1, ATP5MJ, ATP5MK, ATP5PB, ATP5PD, ATP5PF, ATP5PO, ATP6AP1, ATP6AP2, ATP6V0A2, ATP6V0C,
ATP6V0D1, ATP6V0E1, ATP6V1B2, ATP6V1C1, ATP6V1D, ATP6V1E2, ATP6V1G1, ATP6V1G2, ATP6V1G2-DDX39B, ATP6V1H, ATP7B, ATP8A1, ATP8A2, ATP8B1, ATP8B2, ATP8B3, ATP9B, ATPAF1, ATPAF2, ATR, ATRAID, ATRIP, ATRN, ATRNL1, ATRX,
ATXN1, ATXN10, ATXN1L, ATXN2, ATXN2L, ATXN7, ATXN7L1, ATXN7L3, ATXN7L3B, AUNIP, AUP1, AURKB, AUTS2, AVPI1, AVPR2, AXIN1, AXIN2, AXL, AZGP1, AZI2, AZIN1, B2M, B3GALNT2, B3GALT4, B3GALT5,
B3GALT6, B3GAT3, B3GNT3, B3GNT4, B3GNT8, B4GALNT3, B4GALNT4, B4GALT1, B4GALT3, B4GALT4, B4GALT7, B9D1, BACE2, BACH1, BAG1, BAG2, BAG3, BAG5, BAG6, BAHD1, BAIAP2, BAIAP2L1, BAIAP3, BAK1, BANF1,
BANP, BAP1, BAP18, BARD1, BARX1, BASP1, BATF2, BATF3, BAZ1A, BAZ1B, BAZ2A, BAZ2B, BBC3, BBIP1, BBLN, BBOF1, BBS1, BBS10, BBS12, BBS4, BBS9, BBX, BCAN, BCAP29, BCAP31,
BCAR1, BCAR3, BCAS3, BCAT1, BCAT2, BCKDHA, BCKDHB, BCKDK, BCL10, BCL11A, BCL2, BCL2L1, BCL2L11, BCL2L12, BCL2L13, BCL2L2, BCL3, BCL6B, BCL7B, BCL7C, BCL9, BCL9L, BCLAF1, BCOR, BCORL1,
BCR, BCS1L, BDKRB2, BDP1, BEAN1, BECN1, BEND6, BET1, BET1L, BEX2, BEX4, BFAR, BFSP1, BHLHE23, BHLHE40, BICD1, BICD2, BICDL1, BICRA, BICRAL, BIK, BIN1, BIN3, BIRC3, BIRC5,
BIRC6, BKGD, BLACE, BLCAP, BLMH, BLOC1S1, BLOC1S2, BLOC1S3, BLOC1S5, BLOC1S5-TXNDC5, BLOC1S6, BLTP1, BLTP2, BLVRA, BLVRB, BLZF1, BMAL1, BMAL2, BMI1, BMP1, BMP3, BMP4, BMP6, BMP7, BMP8A,
BMPER, BMPR2, BMS1, BNIP1, BNIP2, BNIP3, BNIPL, BOC, BOD1, BORA, BORCS5, BORCS8, BPGM, BPHL, BPNT2, BPTF, BRAF, BRCA2, BRCC3, BRD10, BRD2, BRD3, BRD3OS, BRD8, BRD9,
BRF1, BRF2, BRI3, BRI3BP, BRINP2, BRIP1, BRIX1, BRME1, BRMS1L, BROX, BRPF1, BRPF3, BRSK2, BRWD1, BRWD3, BSDC1, BSG, BSND, BSX, BTBD1, BTBD10, BTBD2, BTBD3, BTBD6, BTBD7,
BTBD8, BTBD9, BTD, BTF3L4, BTG3, BTK, BTRC, BUB1, BUB1B, BUB3, BUD23, BYSL, BZW1, BZW2, C10orf143, C10orf53, C10orf67, C11orf24, C11orf68, C11orf71, C11orf91, C11orf98, C12orf57, C12orf60, C12orf76,
C14orf119, C14orf132, C14orf93, C15orf61, C16orf46, C16orf86, C16orf89, C17orf100, C17orf67, C17orf75, C18orf21, C18orf32, C19orf12, C19orf25, C19orf38, C19orf44, C19orf47, C19orf48P, C19orf53, C19orf73, C1D, C1GALT1, C1GALT1C1, C1GALT1C1L, C1orf116,
C1orf122, C1orf159, C1orf21, C1orf50, C1orf52, C1orf54, C1orf56, C1orf74, C1orf87, C1QL1, C1QL4, C1QTNF6, C2, C20orf96, C21orf58, C22orf46P, C2CD2L, C2CD3, C2CD4C, C2CD5, C2orf15, C2orf42, C2orf68, C2orf69, C2orf72,
C2orf76, C2orf92, C3orf38, C3orf52, C4orf36, C5AR1, C5orf15, C5orf22, C5orf34, C5orf63, C6orf118, C6orf120, C6orf132, C6orf136, C6orf141, C6orf47, C6orf52, C6orf62, C6orf89, C7orf25, C8G, C8orf33, C8orf48, C8orf58, C8orf82,
C8orf88, C9, C9orf43, C9orf72, C9orf78, C9orf85, CA11, CA12, CA13, CA2, CA4, CA5B, CA8, CAAP1, CAB39, CAB39L, CABIN1, CABLES1, CABLES2, CABP1, CABP2, CABP5, CACFD1, CACHD1, CACNA1A,
CACNA1C, CACNA1F, CACNA1G, CACNA1H, CACNA2D3, CACNA2D4, CACNB1, CACNB2, CACNB3, CACNB4, CACNG4, CACNG5, CACTIN, CACUL1, CACYBP, CAD, CADM1, CADM4, CAGE1, CALCOCO1, CALCOCO2, CALD1, CALHM1, CALHM3, CALM1,
CALM2, CALM3, CALR, CALR3, CALU, CAMK2D, CAMK2G, CAMK2N1, CAMK2N2, CAMK4, CAMKK1, CAMKK2, CAMKMT, CAMLG, CAMSAP1, CAMSAP2, CAMSAP3, CAMTA1, CAND1, CAND2, CANX, CAP1, CAP2, CAPG, CAPN1,
CAPN10, CAPN11, CAPN12, CAPN15, CAPN5, CAPN7, CAPNS1, CAPRIN1, CAPRIN2, CAPS2, CAPZA1, CAPZB, CARD10, CARD19, CARHSP1, CARM1, CARMIL1, CARMIL2, CARNMT1, CARS2, CASC3, CASK, CASKIN2, CASP2, CASP3,
CASP6, CASP7, CASP8, CASP9, CAST, CASTOR1, CASZ1, CAT, CATSPERD, CATSPERE, CATSPERG, CAV1, CAV2, CBARP, CBFA2T2, CBFA2T3, CBFB, CBL, CBLB, CBLN3, CBR1, CBR3, CBX1, CBX2, CBX3,
CBX4, CBX5, CBX6, CBX7, CBX8, CC2D1A, CC2D1B, CCAR2, CCDC106, CCDC107, CCDC110, CCDC112, CCDC12, CCDC121, CCDC122, CCDC126, CCDC127, CCDC134, CCDC136, CCDC137, CCDC138, CCDC142, CCDC146, CCDC148, CCDC15,
CCDC157, CCDC163, CCDC169, CCDC18, CCDC183, CCDC186, CCDC192, CCDC24, CCDC28A, CCDC28A-AS1, CCDC3, CCDC30, CCDC33, CCDC34, CCDC38, CCDC40, CCDC42, CCDC47, CCDC51, CCDC57, CCDC59, CCDC61, CCDC68, CCDC71, CCDC71L,
CCDC77, CCDC8, CCDC82, CCDC85C, CCDC86, CCDC88A, CCDC88B, CCDC9, CCDC91, CCDC92, CCDC97, CCDC9B, CCER2, CCHCR1, CCK, CCKBR, CCL27, CCM2, CCM2L, CCN3, CCN5, CCNA1, CCNA2, CCNB1, CCNB1IP1,
CCND1, CCND2, CCND3, CCNDBP1, CCNE1, CCNE2, CCNF, CCNG1, CCNG2, CCNH, CCNI, CCNI2, CCNK, CCNL1, CCNL2, CCNQ, CCNT2, CCNY, CCNYL1, CCP110, CCSAP, CCSER1, CCSER2, CCT2, CCT4,
CCT6A, CCT7, CCT8, CCZ1, CCZ1B, CD151, CD164, CD164L2, CD19, CD276, CD2AP, CD2BP2, CD320, CD40, CD46, CD52, CD55, CD58, CD59, CD63, CD81, CD82, CD8A, CD9, CD99,
CD99L2, CDA, CDADC1, CDAN1, CDC14A, CDC14B, CDC16, CDC20, CDC20B, CDC23, CDC25A, CDC25B, CDC25C, CDC27, CDC34, CDC37, CDC37L1, CDC40, CDC42, CDC42BPA, CDC42BPB, CDC42BPG, CDC42EP1, CDC42EP2, CDC42EP3,
CDC42EP4, CDC42EP5, CDC42SE1, CDC42SE2, CDC45, CDC50A, CDC6, CDC7, CDC73, CDCA2, CDCA3, CDCA4, CDCA5, CDCA7L, CDH15, CDH2, CDH24, CDHR1, CDHR2, CDHR3, CDIPT, CDK1, CDK10, CDK12, CDK13,
CDK14, CDK16, CDK17, CDK18, CDK19, CDK2, CDK2AP1, CDK2AP2, CDK4, CDK5, CDK5R1, CDK5R2, CDK5RAP3, CDK7, CDK8, CDK9, CDKL1, CDKL2, CDKL3, CDKN1A, CDKN1B, CDKN1C, CDKN2A, CDKN2AIP, CDKN2B,
CDKN2C, CDKN2D, CDKN3, CDNF, CDO1, CDON, CDR2, CDS1, CDS2, CDT1, CDV3, CDYL, CEACAM7, CEBPA, CEBPB, CEBPE, CEBPG, CECR2, CELF1, CELF3, CELF5, CELF6, CELSR1, CELSR3, CEMIP2,
CEMP1, CENATAC, CEND1, CENPA, CENPC, CENPF, CENPH, CENPI, CENPK, CENPL, CENPN, CENPO, CENPP, CENPQ, CENPS, CENPS-CORT, CENPT, CENPU, CENPW, CENPX, CEP112, CEP120, CEP131, CEP152, CEP164,
CEP170, CEP170B, CEP19, CEP192, CEP20, CEP250, CEP43, CEP55, CEP57, CEP57L1, CEP63, CEP68, CEP70, CEP72, CEP76, CEP78, CEP83, CEP85, CEP85L, CEP89, CEP95, CERCAM, CERK, CERKL, CERS4,
CERS5, CERT1, CES2, CETN2, CETN3, CFAP119, CFAP161, CFAP184, CFAP20, CFAP206, CFAP20DC, CFAP210, CFAP221, CFAP263, CFAP276, CFAP298, CFAP298-TCP10L, CFAP299, CFAP410, CFAP46, CFAP53, CFAP57, CFAP58, CFAP69, CFAP92,
CFAP97, CFD, CFL1, CFL2, CFLAR, CFTR, CGB7, CGGBP1, CGN, CGNL1, CGRRF1, CHAC1, CHAF1A, CHAF1B, CHAMP1, CHCHD10, CHCHD4, CHCHD5, CHCHD7, CHCT1, CHD1, CHD1L, CHD2, CHD3, CHD4,
CHD6, CHD7, CHD8, CHD9, CHDH, CHEK1, CHEK2, CHFR, CHGA, CHKA, CHKB, CHKB-CPT1B, CHLSN, CHML, CHMP1A, CHMP3, CHMP4A, CHMP4B, CHMP4C, CHMP5, CHMP6, CHMP7, CHP1, CHPF, CHRAC1,
CHRD, CHRNA4, CHRNA5, CHRNA7, CHRNB4, CHST1, CHST12, CHST15, CHST3, CHST7, CHST8, CHSY1, CHSY3, CHTF18, CHTF8, CHTOP, CIAO1, CIAO2A, CIAO2B, CIAPIN1, CIART, CIB1, CIC, CIDEB, CILP,
CILP2, CIMAP3, CIMIP5, CIMIP6, CINP, CIRBP, CIROZ, CIRSR, CISD1, CISD2, CISD3, CISH, CITED1, CITED2, CITED4, CIZ1, CKAP2L, CKAP4, CKAP5, CKB, CKLF, CKLF-CMTM1, CKS1B, CKS2, CLASRP,
CLBA1, CLCC1, CLCF1, CLCN2, CLCN3, CLCN6, CLCNKA, CLCNKB, CLDN23, CLDN3, CLDN4, CLDN6, CLDND1, CLEC2L, CLIC1, CLIC3, CLIC4, CLIP1, CLK1, CLK2, CLK3, CLK4, CLMB, CLMN, CLN5,
CLN6, CLN8, CLOCK, CLP1, CLPB, CLPP, CLPTM1, CLPTM1L, CLPX, CLSPN, CLSTN1, CLSTN3, CLTA, CLTC, CLTCL1, CLU, CLUH, CLYBL, CMAS, CMBL, CMC1, CMC2, CMC4, CMIP, CMPK1,
CMPK2, CMSS1, CMTM3, CMTM4, CMTM8, CMTR1, CNBD2, CNBP, CNDP2, CNEP1R1, CNGA4, CNGB1, CNIH2, CNIH3, CNIH4, CNKSR3, CNN1, CNN3, CNNM2, CNNM3, CNNM4, CNOT1, CNOT10, CNOT11, CNOT12,
CNOT2, CNOT3, CNOT4, CNOT6L, CNOT7, CNOT8, CNOT9, CNP, CNPPD1, CNPY2, CNPY4, CNR1, CNRIP1, CNTD1, CNTLN, CNTN2, CNTNAP2, CNTRL, CNTROB, COA3, COA4, COA6, COA7, COA8, COASY,
COBL, COBLL1, COG1, COG2, COG3, COG5, COG6, COG7, COG8, COIL, COL12A1, COL13A1, COL14A1, COL16A1, COL18A1, COL1A1, COL20A1, COL21A1, COL4A3, COL4A4, COL4A5, COL4A6, COL5A1, COL5A3, COL6A1,
COL6A2, COL9A3, COLEC11, COLGALT1, COMMD1, COMMD2, COMMD3, COMMD3-BMI1, COMMD4, COMMD5, COMMD6, COMMD7, COMT, COMTD1, COP1, COPE, COPG2, COPS2, COPS3, COPS5, COPS7A, COPS7B, COPS9, COPZ1, COQ10A,
COQ10B, COQ4, COQ6, COQ7, COQ8A, COQ8B, COQ9, CORO1A, CORO1B, CORO1C, CORO2A, CORO2B, CORO7, CORO7-PAM16, COTL1, COX10, COX11, COX14, COX15, COX16, COX20, COX5A, COX5B, COX6A1, COX6B2,
COX7A2L, COX8A, COXFA4L2, CPAMD8, CPAP, CPD, CPEB1, CPEB2, CPEB3, CPEB4, CPLANE1, CPLANE2, CPLX1, CPLX2, CPM, CPNE1, CPNE2, CPNE3, CPNE5, CPNE7, CPNE8, CPOX, CPPED1, CPQ, CPS1,
CPSF1, CPSF3, CPSF4, CPSF6, CPSF7, CPT1A, CPT1C, CPT2, CPTP, CPZ, CRABP2, CRACR2B, CRAT, CRBN, CRCP, CREB3, CREB3L2, CREB5, CREBBP, CREBL2, CREBRF, CREBZF, CREG1, CRELD1, CRELD2,
CREM, CRHR1, CRHR2, CRIM1, CRIP1, CRIP2, CRIP3, CRIPAK, CRIPT, CRISPLD2, CRK, CRLF1, CRLF3, CRMP1, CROCC, CROCC2, CROT, CRTAP, CRTC1, CRTC2, CRX, CRY1, CRY2, CRYBG1, CRYBG2,
CRYBG3, CRYM, CRYZ, CRYZL1, CS, CSAD, CSE1L, CSF2RA, CSGALNACT2, CSK, CSKMT, CSNK1A1, CSNK1D, CSNK1E, CSNK1G1, CSNK1G2, CSNK1G3, CSNK2A2, CSNK2B, CSPP1, CSRNP1, CSRNP2, CSRP1, CSRP2, CST2,
CST3, CST5, CSTB, CSTF2, CSTF2T, CSTF3, CTBP1, CTBP2, CTC1, CTCF, CTDNEP1, CTDP1, CTDSP1, CTDSP2, CTDSPL2, CTF1, CTH, CTNNA1, CTNNAL1, CTNNB1, CTNNBIP1, CTNNBL1, CTNND2, CTNS, CTPS1,
CTR9, CTSA, CTSB, CTSD, CTSH, CTTN, CTTNBP2, CTTNBP2NL, CTU2, CTXN1, CUEDC1, CUEDC2, CUL1, CUL3, CUL4A, CUL4B, CUL5, CUL7, CUTA, CWC15, CXADR, CXCL1, CXCL2, CXCL3, CXCR4,
CXorf38, CXorf58, CXXC1, CXXC4, CXXC5, CYB561, CYB561A3, CYB561D1, CYB561D2, CYB5A, CYB5D2, CYB5R1, CYB5R4, CYB5R5, CYBA, CYBC1, CYBRD1, CYCS, CYFIP1, CYFIP2, CYLD, CYP1A1, CYP1B1, CYP20A1, CYP21A2,
CYP24A1, CYP26B1, CYP27B1, CYP2B6, CYP2J2, CYP2R1, CYP2S1, CYP2U1, CYP39A1, CYP3A5, CYP46A1, CYP4F12, CYP4F22, CYP4F3, CYP4V2, CYP51A1, CYRIB, CYSTM1, CYTH1, CYTH2, CYTH3, CZIB, D2HGDH, DAAM1, DAB1,
DAB2, DAB2IP, DACH1, DACT1, DAD1, DAG1, DAGLB, DALRD3, DAND5, DAP, DAP3, DAPK1, DAPK2, DAPK3, DARS1, DAXX, DAZAP1, DAZAP2, DBF4, DBF4B, DBI, DBN1, DBNDD1, DBNDD2, DBNL,
DBP, DBT, DBX2, DCAF1, DCAF11, DCAF13, DCAF16, DCAF17, DCAF4, DCAF5, DCAF6, DCAF7, DCAF8, DCAKD, DCBLD2, DCDC2, DCHS2, DCK, DCLK1, DCLK2, DCLK3, DCLRE1A, DCLRE1B, DCP1A, DCP2,
DCPH1, DCTN2, DCTN5, DCTN6, DCUN1D2, DCUN1D3, DCUN1D4, DCUN1D5, DCXR, DDA1, DDAH2, DDB1, DDB2, DDHD1, DDHD2, DDI2, DDIAS, DDIT3, DDIT4, DDN, DDOST, DDR1, DDX1, DDX17, DDX19A,
DDX19B, DDX20, DDX21, DDX23, DDX31, DDX39A, DDX39B, DDX3X, DDX41, DDX42, DDX46, DDX49, DDX5, DDX51, DDX52, DDX54, DDX59, DDX6, DEDD2, DEF8, DEGS1, DEK, DELE1, DENND11, DENND1A,
DENND1B, DENND1C, DENND2A, DENND2B, DENND2C, DENND3, DENND4A, DENND4C, DENND5A, DENND6A, DENR, DEPDC4, DEPDC5, DERA, DERL1, DERL3, DERPC, DESI1, DESI2, DET1, DEXI, DGAT2, DGCR2, DGCR6L, DGKA,
DGKE, DGKH, DGKI, DGKQ, DGKZ, DGLUCY, DGUOK, DHCR24, DHCR7, DHDDS, DHDH, DHODH, DHPS, DHRS1, DHRS11, DHRS12, DHRS13, DHRS3, DHRS4, DHRS7, DHRSX, DHTKD1, DHX15, DHX30, DHX33,
DHX34, DHX35, DHX37, DHX38, DHX40, DHX58, DHX9, DIABLO, DIAPH1, DICER1, DIDO1, DIMT1, DIO3, DIP2A, DIPK1A, DIPK1B, DIPK2A, DIRAS1, DIRAS2, DIS3, DIS3L, DIS3L2, DISC1, DISP3, DIXDC1,
DKC1, DKK1, DKK3, DKKL1, DLC1, DLD, DLEC1, DLEU1, DLG1, DLG2, DLG3, DLG4, DLG5, DLGAP3, DLGAP4, DLGAP5, DLK2, DLL4, DLST, DLX1, DLX2, DLX4, DLX5, DMAC2, DMAC2L,
DMAP1, DMC1, DMKN, DMRT2, DMRT3, DMRTA1, DMRTC2, DMTF1, DMWD, DMXL1, DNAAF1, DNAAF19, DNAAF3, DNAAF5, DNAAF8, DNAAF9, DNAH10, DNAH11, DNAH14, DNAH2, DNAH6, DNAI1, DNAI4, DNAI7, DNAJA1,
DNAJA3, DNAJB1, DNAJB11, DNAJB12, DNAJB14, DNAJB2, DNAJB4, DNAJB5, DNAJB6, DNAJC1, DNAJC10, DNAJC11, DNAJC13, DNAJC14, DNAJC16, DNAJC17, DNAJC19, DNAJC21, DNAJC22, DNAJC25, DNAJC25-GNG10, DNAJC27, DNAJC28, DNAJC3, DNAJC30,
DNAJC4, DNAJC5, DNAJC6, DNAJC7, DNAJC8, DNAJC9, DNAL1, DNAL4, DNASE1L1, DNASE1L2, DNASE2, DNLZ, DNM1, DNM1L, DNM2, DNMBP, DNMT1, DNMT3B, DNMT3L, DNPEP, DOC2A, DOCK11, DOCK4, DOCK5, DOCK6,
DOCK7, DOCK9, DOHH, DOK1, DOK4, DOLK, DOLPP1, DONSON, DOP1A, DOP1B, DORIP1, DOT1L, DPAGT1, DPCD, DPEP2, DPEP2NB, DPF1, DPH1, DPH2, DPH3, DPH5, DPH7, DPM2, DPP3, DPP8,
DPP9, DPY19L1, DPY19L2, DPY19L3, DPY19L4, DPYD, DPYSL2, DPYSL3, DPYSL4, DPYSL5, DR1, DRAM1, DRAP1, DRAXIN, DRC10, DRC3, DRC4, DRC8, DRC9, DRG1, DRG2, DROSHA, DSCC1, DSE, DSN1,
DSP, DST, DSTN, DSTYK, DTD1, DTD2, DTL, DTNA, DTNBP1, DTWD1, DTWD2, DTX1, DTX4, DUS2, DUS3L, DUS4L, DUSP1, DUSP10, DUSP14, DUSP16, DUSP18, DUSP22, DUSP28, DUSP3, DUSP5,
DUSP6, DUSP7, DUSP8, DUSP9, DUT, DVL1, DVL2, DXO, DYM, DYNC1H1, DYNC1I1, DYNC1LI1, DYNC1LI2, DYNC2H1, DYNC2I2, DYNLL1, DYNLT1, DYNLT2, DYNLT3, DYNLT4, DYRK1A, DYRK1B, DYRK3, DYRK4, DYSF,
DZANK1, DZIP1L, E2F1, E2F3, E2F7, E4F1, EAPP, EARS2, EBAG9, EBF3, EBF4, EBNA1BP2, EBP, EBPL, ECD, ECE1, ECE2, ECEL1, ECH1, ECHDC2, ECHDC3, ECI1, ECI2, ECM1, ECSIT,
EDA, EDARADD, EDC3, EDC4, EDEM1, EDEM3, EDNRB, EDRF1, EEA1, EED, EEF1A1, EEF1AKMT3, EEF1AKMT4, EEF1AKMT4-ECE2, EEF1D, EEF1E1, EEF1E1-BLOC1S5, EEF1G, EEF2, EEF2K, EEF2KMT, EEFSEC, EEIG1, EEIG2, EEPD1,
EFCAB11, EFCAB13, EFCAB14, EFCAB5, EFEMP1, EFEMP2, EFHB, EFHC1, EFHD1, EFHD2, EFL1, EFNA1, EFNA3, EFNA4, EFNB1, EFNB3, EFTUD2, EGFLAM, EGFR, EGLN2, EGLN3, EGR1, EHBP1, EHBP1L1, EHD1,
EHD2, EHHADH, EHMT1, EHMT2, EID1, EIF1, EIF1AD, EIF1AX, EIF1B, EIF2A, EIF2AK1, EIF2AK3, EIF2AK4, EIF2B3, EIF2B4, EIF2B5, EIF2D, EIF2S1, EIF2S3, EIF3A, EIF3B, EIF3D, EIF3F, EIF3H, EIF3I,
EIF3J, EIF3K, EIF3M, EIF4A1, EIF4A3, EIF4B, EIF4E1B, EIF4EBP2, EIF4ENIF1, EIF4G1, EIF4G2, EIF4H, EIF5, EIF5A, EIF5A2, EIF6, EIPR1, ELAC2, ELANE, ELAPOR1, ELAPOR2, ELAVL1, ELAVL2, ELF1, ELF2,
ELF4, ELK1, ELK3, ELK4, ELL, ELL2, ELL3, ELMO2, ELMO3, ELMOD2, ELOA, ELOB, ELOC, ELOF1, ELOVL1, ELOVL2, ELOVL4, ELOVL7, ELP1, ELP2, ELP4, ELP5, ELP6, EMC1, EMC10,
EMC2, EMC3, EMC4, EMC6, EMC9, EMD, EME1, EME2, EMG1, EML1, EML2, EML4, EML6, EMP1, EMP2, EMP3, EMX1, EMX2, EN2, ENAH, ENC1, ENDOD1, ENDOG, ENDOV, ENHO,
ENKD1, ENKUR, ENO1, ENO3, ENOPH1, ENOX1, ENPP3, ENTPD1, ENTPD2, ENTPD4, ENTPD6, ENTPD8, ENTR1, ENTREP3, EOLA1, EOLA2, EP300, EP400, EP400P1, EPAS1, EPB41, EPB41L1, EPB41L2, EPB41L3, EPB41L4A,
EPB41L5, EPC1, EPCAM, EPG5, EPHA10, EPHA2, EPHA4, EPHA7, EPHB1, EPHB6, EPHX1, EPHX2, EPM2A, EPM2AIP1, EPN1, EPOR, EPPK1, EPRS1, EPS15, EPS15L1, EPS8L1, EPS8L2, ERAL1, ERBB2, ERBB3,
ERBIN, ERC1, ERC2, ERCC1, ERCC2, ERCC5, ERCC6L, ERCC6L2, ERCC8, ERF, ERG, ERGIC1, ERGIC3, ERI1, ERI2, ERICH1, ERICH6B, ERLEC1, ERLIN1, ERLIN2, ERMAP, ERMARD, ERN1, ERO1A, ERO1B,
ERP29, ERP44, ERRFI1, ESCO1, ESD, ESF1, ESPL1, ESPN, ESPNL, ESR2, ESRP2, ESRRA, ESS2, ESYT1, ESYT2, ETAA1, ETF1, ETFA, ETFB, ETFBKMT, ETFRF1, ETHE1, ETNK1, ETNK2, ETS1,
ETS2, ETV1, ETV2, ETV3, ETV4, ETV5, EVA1A, EVA1B, EVA1C, EVC, EVI5, EVI5L, EVL, EXD1, EXD2, EXD3, EXO1, EXOC1, EXOC2, EXOC3L4, EXOC5, EXOC6B, EXOC7, EXOSC10, EXOSC2,
EXOSC3, EXOSC5, EXOSC7, EXOSC8, EXPH5, EXT1, EXTL2, EXTL3, EYA1, EYA2, EYA3, EYA4, EZH1, EZH2, EZR, F12, F2, F2RL1, F3, F8, FA2H, FAABTP, FAAH, FAAP100, FAAP20,
FAAP24, FABP3, FADS1, FADS2, FADS3, FAF1, FAF2, FAHD2A, FAIM2, FAM107B, FAM110A, FAM110B, FAM110C, FAM110D, FAM111A, FAM111B, FAM114A1, FAM114A2, FAM117A, FAM120A, FAM120AOS, FAM120C, FAM124A, FAM131A, FAM131B,
FAM133B, FAM135A, FAM13A, FAM149A, FAM149B1, FAM151B, FAM161A, FAM162A, FAM168A, FAM171A2, FAM171B, FAM174C, FAM177A1, FAM181A, FAM184A, FAM185A, FAM186A, FAM187A, FAM193A, FAM199X, FAM20B, FAM20C, FAM216A, FAM217B, FAM219A,
FAM219B, FAM220A, FAM221A, FAM222A, FAM222B, FAM227B, FAM228B, FAM234A, FAM241B, FAM32A, FAM3A, FAM3C, FAM47E, FAM50B, FAM53C, FAM76A, FAM76B, FAM78B, FAM81A, FAM86B1, FAM86B2, FAM86C1P, FAM89A, FAM89B, FAM8A1,
FAM91A1, FAN1, FANCA, FANCB, FANCC, FANCE, FANCG, FANCI, FANK1, FAR1, FAR2, FARP1, FARS2, FARSA, FARSB, FASN, FASTK, FASTKD3, FASTKD4, FAT1, FAU, FAXC, FAXDC2, FBF1, FBH1,
FBLIM1, FBLN1, FBLN5, FBN1, FBN2, FBN3, FBRS, FBRSL1, FBXL12, FBXL13, FBXL14, FBXL16, FBXL17, FBXL19, FBXL2, FBXL3, FBXL4, FBXL5, FBXL6, FBXL8, FBXL9P, FBXO10, FBXO11, FBXO15, FBXO16,
FBXO17, FBXO2, FBXO21, FBXO22, FBXO24, FBXO25, FBXO27, FBXO3, FBXO30, FBXO31, FBXO33, FBXO36, FBXO38, FBXO4, FBXO41, FBXO42, FBXO44, FBXO45, FBXO46, FBXO47, FBXO48, FBXO5, FBXO6, FBXO7, FBXW11,
FBXW2, FBXW4, FBXW5, FBXW7, FBXW8, FCF1, FCGRT, FCHO1, FCHO2, FCHSD2, FCRLB, FDFT1, FDPS, FDX1, FDXR, FECH, FEM1B, FEM1C, FER, FERMT2, FEZF1, FGD1, FGD3, FGD4, FGD6,
FGF11, FGF12, FGF17, FGF18, FGF2, FGF22, FGF5, FGFR1, FGFR1OP2, FGFR2, FGFR3, FGFR4, FGFRL1, FGGY, FHAD1, FHDC1, FHIP1A, FHIP1B, FHIT, FHL1, FHOD1, FHOD3, FIBP, FIGNL1, FIP1L1,
FIS1, FIZ1, FKBP10, FKBP1A, FKBP1B, FKBP2, FKBP3, FKBP4, FKBP5, FKBP7, FKBP9, FKBPL, FLAD1, FLG, FLII, FLNA, FLOT1, FLOT2, FLT1, FLT3, FLVCR1, FLYWCH2, FMN2, FMNL2, FMNL3,
FMO4, FMO5, FMR1, FN1, FNBP1L, FNDC11, FNDC3A, FNDC3B, FNIP1, FNIP2, FNTA, FOSB, FOSL1, FOSL2, FOXA1, FOXA2, FOXC1, FOXD1, FOXD3, FOXF1, FOXF2, FOXI3, FOXJ1, FOXJ2, FOXJ3,
FOXK1, FOXL1, FOXM1, FOXN2, FOXN3, FOXO1, FOXO3, FOXO4, FOXO6, FOXP2, FOXP4, FOXQ1, FOXRED1, FOXRED2, FOXS1, FPGS, FPGT, FRA10AC1, FRAS1, FRAT1, FRAT2, FREM2, FRMD3, FRMD5, FRMD6,
FRS2, FRS3, FRY, FSCN1, FSD1, FSD1L, FSTL1, FSTL3, FTH1, FTL, FTO, FUBP1, FUBP3, FUCA1, FUCA2, FUNDC1, FUNDC2, FUS, FUZ, FXR1, FXR2, FXYD5, FXYD6, FXYD7, FYN,
FYRD1, FYTTD1, FZD1, FZD2, FZD4, FZD5, FZD7, FZD9, FZR1, G2E3, G3BP1, G3BP2, G6PC3, G6PD, GAB1, GABARAP, GABARAPL1, GABARAPL2, GABBR1, GABPA, GADD45A, GADD45B, GALE, GALK2, GALNS,
GALNT11, GALNT12, GALNT13, GALNT14, GALNT18, GALNT2, GALNT3, GALNT6, GALNT7, GALNT8, GALNT9, GALT, GAMT, GAN, GANC, GAPDH, GAR1, GAREM1, GAREM2, GARIN5A, GARNL3, GARRE1, GART, GAS2, GAS2L1,
GAS2L3, GAS6, GAS7, GATA2, GATA3, GATA4, GATA6, GATAD2A, GATAD2B, GATB, GATD1, GATD3, GATD3B, GBA1, GBF1, GBX1, GCA, GCAT, GCC1, GCC2, GCDH, GCGR, GCH1, GCHFR, GCLC,
GCLM, GCNT1, GCNT2, GCSH, GDAP1, GDAP2, GDE1, GDF15, GDF5, GDF6, GDF9, GDI1, GDPD3, GDPD5, GDPGP1, GEMIN4, GEMIN5, GEMIN6, GEMIN8, GET1, GET4, GFER, GFI1, GFI1B, GFM2,
GFOD1, GFOD2, GFPT2, GFRA2, GFUS, GGA1, GGA2, GGA3, GGACT, GGCT, GGH, GGNBP2, GGPS1, GGT1, GGT7, GHDC, GHITM, GHR, GHRHR, GID4, GID8, GIGYF2, GIN1, GINM1, GINS1,
GINS2, GINS4, GIPC1, GIPC2, GIPR, GIT1, GJA1, GJA3, GJB2, GK, GKAP1, GLB1, GLCCI1, GLCE, GLDC, GLE1, GLG1, GLI1, GLI3, GLI4, GLIPR1L2, GLIPR2, GLMP, GLO1, GLRA3,
GLRX2, GLRX3, GLRX5, GLS2, GLT8D2, GLTPD2, GLUD1, GLUL, GLYATL1, GLYCTK, GM2A, GMCL1, GMDS, GMFG, GMNC, GMNN, GMPPB, GMPR, GMPR2, GMPS, GNA11, GNA12, GNA13, GNAI2, GNAI3,
GNAQ, GNAS, GNAZ, GNB1, GNB1L, GNB2, GNE, GNG12, GNG4, GNG5, GNG7, GNL1, GNMT, GNPNAT1, GNPTG, GNS, GOLGA2, GOLGA3, GOLGA5, GOLGA6L2, GOLGA6L7, GOLGA6L9, GOLGA7, GOLGA8B, GOLGB1,
GOLIM4, GOLM2, GOLPH3, GOLPH3L, GOLT1B, GON4L, GON7, GOPC, GORASP1, GOT1, GPALPP1, GPAM, GPANK1, GPAT3, GPAT4, GPATCH1, GPATCH2L, GPATCH8, GPBP1, GPBP1L1, GPC1, GPC2, GPC4, GPC5, GPCPD1,
GPD1, GPD2, GPER1, GPHA2, GPHN, GPHRA, GPHRB, GPI, GPKOW, GPN1, GPN3, GPR108, GPR137, GPR137C, GPR146, GPR153, GPR155, GPR157, GPR158, GPR160, GPR161, GPR162, GPR176, GPR180, GPR20
